Dectin-1 (CLEC7A) Signaling
Homo sapiens, Enrichr library Elsevier Pathway Collection

Set type: genes taking part in a curated pathway
Resource: http://www.transgene.ru/disease-pathways/

Genes (27):
CARD9, NLRP3, RELA, CARD8, IL2, PLCG2, IL12A, RAF1, CASP1, MALT1, NFKBIA, NFATC2, CLEC7A, REL, IKBKG, ITPR1, SYK, NFKB2, NFKB1, BCL10, IL12B, CHUK, IL1B, IL10, PYCARD,
RELB, CCL22
